microRNA set: RASL10B
Species: Homo sapiens
Database: miEAA, NPInter mature

microRNAs (7):
- hsa-miR-1911-3p
- hsa-miR-330-3p
- hsa-miR-331-3p
- hsa-miR-516b-3p
- hsa-miR-602
- hsa-miR-7-2-3p
- hsa-miR-877-3p
